Transcription factor: ZBTB8B (zinc finger and BTB domain containing 8B)
Species: Homo sapiens
Database: ChEA3 tissue library, lymphatic
Content: genes co-expressed with the factor in samples of this tissue

Co-expressed genes (300):
FAM227A, CFAP74, AC009967.3, SLC35E3, TRIM72, LRTOMT, GDPGP1, ZNF382, TSPAN10, HERC2P8, HERC2P5, RP11-44F14.1, MGAT4C, RP11-2I17.1, AP006285.1, AP006285.2, SLC36A2, AC010287.1, ZFP42, CDH7, CYP27C1, ZNF713, HYPK, LRRC57, CIMIP5,
ZNF70, ZNF556, HNRNPA1P54, LLNLF-187D8.1, RP11-307A17.2, CFAP221, GOSR1, FAAP24, MAST1, GALR1, RP11-354K4.1, ATAD3C, TMEM145, ZNF26, XPNPEP3, RP11-74M13.4, AC073065.3, TRIM73, RP11-229P13.2, TLCD3B, AC110926.4, CTD-2521M24.4, SAG, OPHN1, ZNF665,
LRAT, GUSBP3, AC019109.1, RIMS2, PGBD4, ETFBKMT, C2CD3, ZNF766, GABPB2, RP11-1016B18.1, SLC52A1, SPATA31A7, ZBTB8A, E2F3P2, ZNF273, ZNF169, ZNF791, LPAR4, IGHVII-30-43, OPRD1, ZNF347, VPS53, CFAP97D1, TAS2R4, LIN28A,
ZNF850, NANOG, RP1-296G17.3, TRMT9B, GCM1, RP11-503N18.5, PCDHB1, EYS, ZNF793, OR51E2, RP11-583F2.1, RP11-331G2.6, CYP3A43, C2orf81, ZNF431, ZNF554, CDV3P1, P2RX5-TAX1BP3, CFAP107, KCNK12, CCNB3P1, RP11-44M6.3, RP11-566K19.12, SLC15A1, KBTBD12,
ZC3H8, RBM22P2, PPIL6, AC016712.1, CRX, STPG1, ABHD1, PCDHGB6, TERB1, BCL2L15, CTD-3105H18.14, KCNA7, CCDC122, OLA1P3, CREG2, RDH13, CNDP1, PCDHA4, RNFT2, RP11-586D19.1, CCDC30, TSSC2, TMEM266, RP11-339B9.1, RP11-346I3.2,
PDE11A, LDHBP1, CEP126, RP5-961K14.2, MARVELD3, MRPS17P1, MPLKIP, ZNF426, RP11-809N15.3, CATSPERG, CYP20A1, SSTR2, ZNF283, ZNF99, RP1-34L19.1, METTL2B, ACTG1P9, DISP2, CNNM2, RP11-617J18.1, RPS2P45, GYG2P1, ASB3, SEC14L6, SLC19A4P,
HAP1, CFAP54, RPS6P20, RP11-382D8.5, PPP5D1P, BNIP3P37, RSPH3, TPH1, GEMIN6, BEND2, FAM161A, CTC-539A10.7, BORCS8, AL354828.1, RHBG, SLITRK5, SPACA6, SPATA33, MGC2752, SLC16A7, HMGB1P39, CYP1A2, PDE6A, LRRD1, NOS1,
RBFOX3, LINC03042, TYRO3, CDHR4, LRRC74B, SLC28A2, NPAP1P3, ZNF264, NPFFR1, ENSAP1, PMCHL1, LPO, FRRS1L, RP11-208P4.1, AC010886.2, RP11-347C12.3, KRTAP9-6, LCTL, MYT1L, RPL21P135, RPSAP48, METTL21A, L2HGDH, FCAR, AC012454.4,
CHST6, RP11-310N16.1, POU5F1B, SACK1F, CYP4F8, RP11-209M4.1, SPINK9, RP13-93L13.2, YWHAQP5, ICA1L, MTND2P12, TMEM236, ASTN2, ADAMTSL3, SLC9A4, ST8SIA5, AL360294.1, RP11-486A14.1, MOBP, SLC29A4, RP11-77H9.1, ZNF587, MAEL, FOXL2NB, CSPG4P12,
MPV17L, AL590235.1, AMER2, RSKR, ZNF667, LSMEM2, RIPPLY3, MS4A10, KPNA5, CTD-2206N4.4, EXOSC6, GTF2IP11, RP11-111M22.2, TCF23, PCDHA10, AGO3, SLC26A8, RPS20P22, DPYSL5, PSMD10P2, MCF2L2, LRRFIP1P1, CACNG8, ZDHHC24, PCDHA9,
KIF6, BSND, ZNF483, DDX50P1, RILPL1, SPATA31C1, KCNMB2, SLC25A21, AC074019.2, PDE4C, IZUMO2, GLB1L3, GRM6, MOG, RP11-270M14.1, C6orf163, MMACHC, MTRFR, CIBAR1P2, ZNF506, FBXL18, RAD51B, TMEM78, GTF2IRD2, NEDD4,
SHISA9, TMEM105, MEIOC, ZNF90, PPIAL4G, HDIP1, DIRAS2, KIAA1328, PROSER3, IZUMO1, DEGS2, KLHL33, BNIP3P28, RP3-340H11.2, CHAF1B, TVP23C, ZNF814, MTND4P30, PDZD7, RP11-820K3.3, RP11-820K3.2, AL353898.1, IAPP, CARM1LP, XXBAC-BCX105G6.12
